Term: primary spontaneous pneumothorax
Species: Homo sapiens
Database: DISEASES (Jensen lab), knowledge channel; confidence from 1 to 5
Description: A pneumothorax that is characterized by an abnormal accumulation of air in the space between the lungs and the chest cavity that can result in the partial or complete collapse of a lung.
Identifier: DOID:0080218
Synonyms: familial spontaneous pneumothorax
Parent terms: is a pneumothorax

Genes annotated directly (1):
- FLCN (folliculin): confidence 5, MedlinePlus
